# membrane protein proteolysis

Organism: Macaca mulatta
Source: Gene Ontology annotations
Aspect: biological process
Evidence codes: IBA biological aspect of ancestor; IEA electronic annotation; ISS sequence or structural similarity

The proteolytic cleavage of a transmembrane protein leading to the release of its intracellular or ecto-domains.

Genes annotated directly (5):
- CTSH (cathepsin H): involved in, IEA; ISS
- HM13 (histocompatibility minor 13): involved in, IBA; IEA
- LOC106994601: involved in, IBA
- LOC719235: involved in, IEA; ISS
- SPPL2C (signal peptide peptidase like 2C): involved in, IBA

Genes annotated directly: involved in, IEA (10):
- AFG3L2 (AFG3 like matrix AAA peptidase subunit 2)
- CLPP (caseinolytic mitochondrial matrix peptidase proteolytic subunit)
- LOC114674079
- PARL (presenilin associated rhomboid like)
- RET (ret proto-oncogene)
- RHBDD1 (rhomboid domain containing 1)
- SPPL2A (signal peptide peptidase like 2A)
- SPPL3 (signal peptide peptidase like 3)
- TMPRSS6 (transmembrane serine protease 6)
- TRPM7 (transient receptor potential cation channel subfamily M member 7)

Further genes annotated to more specific terms (18):
- ADAM17 (ADAM metallopeptidase domain 17)
- PSEN2 (presenilin 2)
- MYH9 (myosin heavy chain 9)
- BACE1 (beta-secretase 1)
- A0A5F7Z9Q7
- ADAM9 (ADAM metallopeptidase domain 9)
- BACE2 (beta-secretase 2)
- ADAM10 (ADAM metallopeptidase domain 10)
- PSENEN (presenilin enhancer, gamma-secretase subunit)
- PSEN1 (presenilin 1)
- NCSTN (nicastrin)
- APH1A (aph-1 homolog A, gamma-secretase subunit)
- ADAM19 (ADAM metallopeptidase domain 19)
- ERAP1 (endoplasmic reticulum aminopeptidase 1)
- DAG1 (dystroglycan 1)
- TGFB1 (transforming growth factor beta 1)
- PRKCQ (protein kinase C theta)
- MBTPS1 (membrane bound transcription factor peptidase, site 1)

Identifier: GO:0033619
Parent terms: is a proteolysis
Child terms with annotated genes: membrane protein ectodomain proteolysis (16); membrane protein intracellular domain proteolysis (8)
